Organism: Xenopus tropicalis
Source: Gene Ontology annotations
Aspect: molecular function
Evidence codes: IBA biological aspect of ancestor; IEA electronic annotation

Genes annotated directly (1):
- cyp11a1 (cytochrome P450 family 11 subfamily A member 1): enables, IEA; IBA

GO term: cholesterol monooxygenase (side-chain-cleaving) activity
Catalysis of the reaction: cholesterol + reduced adrenal ferredoxin + O2 = pregnenolone + 4-methylpentanal + oxidized adrenal ferredoxin + H2O.
Identifier: GO:0008386
Parent terms: is a steroid hydroxylase activity; is a oxidoreductase activity, acting on paired donors, with incorporation or reduction of molecular oxygen, reduced iron-sulfur protein as one donor, and incorporation of one atom of oxygen
